Organism: Xenopus tropicalis
Source: Alliance of Genome Resources disease annotations
Evidence codes: IEA electronic annotation

Associated genes (1):
- dolk (dolichol kinase): implicated via orthology, IEA based on DOLK (Hsa)

Disease: congenital disorder of glycosylation Im
A congenital disorder of glycosylation I that is characterized by muscular hypotonia and ichthyosis and has material basis in homozygous mutation in the DOLK gene, which encodes the enzyme responsible for the final step of the de novo biosynthesis of dolichol phosphate, on chromosome 9q34.
Identifier: DOID:0080565
Synonyms: CDG1m; CDG Im; CDGIm; congenital disorder of glycosylation 1m; Congenital Disorder of Glycosylation Type 1M; congenital disorder of glycosylation, type Im
Parent terms: is a congenital disorder of glycosylation type I; is a autosomal recessive disease
